GO term: tRNA (guanine) methyltransferase activity
Species: Sus scrofa
Database: Gene Ontology annotations
Description: Catalysis of the reaction: S-adenosyl-L-methionine + guanosine in tRNA = S-adenosyl-L-homocysteine + tRNA containing methylguanine.
Identifier: GO:0016423
Synonyms: tRNA (guanosine) methyltransferase activity
Parent terms: is a tRNA methyltransferase activity; is a S-adenosylmethionine-dependent methyltransferase activity
Child terms with annotated genes: tRNA (guanine(46)-N7)-methyltransferase activity (1); tRNA (guanosine(9)-N1)-methyltransferase activity (3); tRNA (guanine(37)-N1)-methyltransferase activity (1); tRNA (guanosine(34)-2'-O-ribose)-methyltransferase activity (1); tRNA (guanine(18)-2'-O-ribose)-methyltransferase activity (1); tRNA (guanine(10)-N2)-methyltransferase activity (1); tRNA (guanine(26)-N2)-dimethyltransferase activity (1); tRNA (guanine(6)-N2)-methyltransferase activity (1); tRNA (guanine(7)-N2)-methyltransferase activity (1); tRNA (guanine(27)-N2)-dimethyltransferase activity (1)
Aspect: molecular function
Evidence codes: IBA biological aspect of ancestor; IEA electronic annotation

Genes annotated directly (6):
- FTSJ1 (FtsJ RNA 2'-O-methyltransferase 1): enables, IEA
- TARBP1 (TAR (HIV-1) RNA binding protein 1): enables, IEA; IBA
- THUMPD3 (THUMP domain containing 3): enables, IBA
- TRMT1 (tRNA methyltransferase 1): enables, IEA
- TRMT11 (tRNA methyltransferase 11 homolog): enables, IEA
- TRMT1L (tRNA methyltransferase 1 like): enables, IEA; IBA

Further genes annotated to more specific terms (5):
METTL1, TRMT10C, TRMT10A, TRMT10B, TRMT5
